# Mature cardiomyocyte, Heart

Organism: Mus musculus
Source: CellMarker 2.0
Tissue: Heart
Condition: normal

Marker genes (2):
- Tnnt2 (troponin T2, cardiac): experiment (PMID 32164890)
- Myl2 (myosin, light polypeptide 2, regulatory, cardiac, slow): experiment (PMID 32164890)

Papers: Stem Cell-Derived Cardiomyocytes and Beta-Adrenergic Receptor Blockade in Duchenne Muscular Dystrophy Cardiomyopathy. Journal of the American College of Cardiology 2020 (PMID 32164890)
